GO term: CD4-positive, alpha-beta T cell lineage commitment
Species: Homo sapiens
Database: Gene Ontology annotations
Description: The process in which an immature T cell becomes committed to becoming a CD4-positive, alpha-beta T cell.
Identifier: GO:0043373
Synonyms: CD4-positive, alpha-beta T lymphocyte lineage commitment; CD4-positive, alpha-beta T-cell lineage commitment; CD4-positive, alpha-beta T-lymphocyte lineage commitment
Parent terms: is a alpha-beta T cell lineage commitment; is a CD4-positive or CD8-positive, alpha-beta T cell lineage commitment; part of CD4-positive, alpha-beta T cell differentiation
Child terms with annotated genes: T-helper cell lineage commitment (14); CD4-positive, CD25-positive, alpha-beta regulatory T cell lineage commitment (2)
Aspect: biological process
Evidence codes: IEA electronic annotation; ISS sequence or structural similarity

Genes annotated directly (2):
- CTSL (cathepsin L): involved in, ISS
- TOX (thymocyte selection associated high mobility group box): involved in, ISS; IEA

Further genes annotated to more specific terms (15):
IL6ST, LY9, SPN, STAT3, JAK1, IL6, BATF, IRF4, FOXP3, SLAMF6, MTOR, SOCS3, TBX21, ZFPM1, IL6R
